Organism: Homo sapiens
Source: miEAA, NPInter mature

microRNAs (21):
- hsa-miR-106a-3p
- hsa-miR-106b-3p
- hsa-miR-1228-3p
- hsa-miR-146a-3p
- hsa-miR-20b-3p
- hsa-miR-219a-5p
- hsa-miR-302b-3p
- hsa-miR-302d-3p
- hsa-miR-3148
- hsa-miR-4282
- hsa-miR-4291
- hsa-miR-4770
- hsa-miR-519d-3p
- hsa-miR-526b-3p
- hsa-miR-541-3p
- hsa-miR-6088
- hsa-miR-642a-5p
- hsa-miR-654-3p
- hsa-miR-877-3p
- hsa-miR-922
- hsa-miR-93-3p

microRNA set: RAB8A
